Organism: Homo sapiens
Source: DisGeNET, all sources
Class: Disease or Syndrome

Score below 0.1, mostly text-mined (7):
LMNA PLN SDC1 TNF VEGFA ADIPOQ GDF15

Disease: Non-ischemic dilated cardiomyopathy
UMLS: C1168330
